Regulator: TRIM5 (tripartite motif containing 5)
Species: Homo sapiens
Database: RegNetwork

Targets (4):
- BTBD1 (BTB domain containing 1)
- BTBD2 (BTB domain containing 2)
- TRIM6 (tripartite motif containing 6)
- TRIM5 (tripartite motif containing 5)
